Relations of Homo sapiens TRIM43B in curated interaction databases, through Pathway Commons

TRIM43B interacts with RNF123 (BioGRID) [PMID 29676528].